Organism: Gallus gallus
Source: Gene Ontology annotations
Aspect: biological process
Evidence codes: IEA electronic annotation; ISS sequence or structural similarity

Genes annotated directly (4):
- CTTN (cortactin): involved in, ISS
- SIN3A (SIN3 transcription regulator family member A): involved in, IEA
- OLFM1 (olfactomedin 1): involved in, ISS
- ABL1 (ABL proto-oncogene 1, non-receptor tyrosine kinase): involved in, IEA

Further genes annotated to more specific terms (20):
MAP2, ZFYVE27, TWF2, NTN1, MAP3K13, ISLR2, CDH2, GOLGA4, BMPR2, PLXNA4, DSCAM, JUP, SEMA7A, DIP2B, VIM, POU4F2, ISLR, SEMA3G, PTPRS, TRPV2

GO term: regulation of axon extension
Any process that modulates the rate, direction or extent of axon extension.
Identifier: GO:0030516
Parent terms: is a regulation of developmental growth; is a regulation of extent of cell growth
Regulates: regulates axon extension
Child terms with annotated genes: negative regulation of axon extension (4); positive regulation of axon extension (15); regulation of axon extension involved in axon guidance (3)
